ZNF547 (zinc finger protein 547)
Homo sapiens, ChEA3 tissue library, innate immunity

Content: genes co-expressed with the factor in samples of this tissue

Co-expressed genes (299):
TXNDC17, RPL23A, RPS25, TBPL1, RAMACL, RBM22, PPIEL, RPS17, ZNF222, NDUFA1, ZNF416, CCDC174, TRAPPC2B, ELAC1, LOXHD1, ZNF597, HNRNPH1P1, DUXAP9, RPS4XP1, RP11-872D17.8, PUS3, BCL2L12, PSMB2, LRG1, ATP5MK,
UBOX5, PRPF4, ATP5MF, FKBP11, EWSR1, RAE1, RPL37A, SPDYE15, RPL27, PMS2P3, EIF2S2, JSRP1, CDKN2A, SF3B6, SLC25A39P1, NDUFB3, SIRT7, RNF25, ZNF274, GATA2, MED27, C18ORF21, POLR2K, ADRM1, CHTOP,
MRPL11, C22orf42, NAXD, UFD1, ADPRM, ZNF235, RP11-466H18.1, RPL37, CT45A11P, CRTC2, MRPL39, RPL28, TBKBP1, FIP1L1, COXFA4, RP11-456P18.2, C9orf152, HEATR9, ZNF671, PSMC6, AGAP6, PIAS4, ZNF225, RP11-793H13.10, DOT1L,
SPDYE5, RP11-486B10.4, DIABLO, MAGOH, LIN37, EIF3FP3, NDUFA12, ABRAXAS2, ATP5PF, CTB-63M22.1, SAP30BP, PSMC1, UQCRH, LSMEM1, SIK3, PPIH, OR7E94P, MAD2L1BP, ALG1L13P, RPL9, DGUOK, CRYGS, MED7, OST4, FKBP2,
RFPL3S, ATXN7L2, UXT, SLC25A32, NDUFB9, RPL27A, UBE2I, RPL30, CCDC59, EIF1AD, PNPLA7, CWC25, RPL38, MTCO1P28, MRPL22, ZNF350, NAA60, SAP18, THG1L, FP325331.1, RP11-560B16.5, PHB1P6, RPS15, OR7E38P, PNP,
ZFHX2, RPL12, RTRAF, RP11-313P13.4, MRPL52, SUPT6H, CHCHD2, UBE2S, CICP26, RP11-496H15.2, OTUD5, RPL13AP7, GMEB2, IL19, CC2D1B, PSMB4, ELMO3, WDR20, ELL, WBP4, PTPN7, ALKBH6, ZNF576, OR7E128P, USE1,
CLK3, TIMP1, JAGN1, CCDC17, RPL35A, ZSWIM3, SRRT, CDK11A, IL24, RP1-317E23.6, TJAP1, CYP2D7, RPS4X, WDR83, SBSN, PRELID3B, TMEM81, TEX10, SOCS5P4, TRBJ2-2P, TTC4, RAD23A, GREM2, RPSAP47, CDKN1A,
RP11-397E7.4, FIZ1, PRR13, SLC6A3, KPNA1, ZNF600, SLC22A14, ANKRD66, NDUFA13, LRRFIP2, RP3-393E18.1, HAX1, MYL12B, POP4, GNRHR2P1, ZNHIT2, KXD1, GTF2B, NDUFAF5, LCN8, LCMT1, RP11-270C12.3, TXNL1, ZNF140, RP11-274B21.1,
AP1M2, GJB2, RPS12P27, SSBP1, AL589743.1, RPS20, AREG, IGHV3-21, LY6G5B, MTATP6P1, MTCP1, TMEM222, SLC22A13, UBA52, ZNF223, NFKBIB, PTP4A3, AC012512.1, APTX, PSMD11, SSR4, ATG4B, SCAF4, XKRX, RNF185,
SFR1, DGAT2, TRIM39, FKRP, KCNH4, NDUFAF7, RPL36, SNRPD2, APIP, MBD1, PIDD1, UBALD1, DHX16, RP11-430K21.2, RPL18A, LRIF1, C8orf76, MED15, SP140, C14orf39, JARID2, THOC6, TMEM39A, RACK1, VEGFD,
CCM2, NDUFA3, GCNA, NECAP1, MAP2K3, UQCC4, TAF10, EMD, RP11-421N8.1, DNAJC8, UQCRB, HAUS8, TRIB1, DPP3P2, ATP5MG, CENATAC, RAPSN, C14orf119, POMZP3, IGKV2-29, CLASRP, NGDN, ATG4D, GABRA4, PRAME,
FAM3D, RPL21P120, SPATA2, CNPY2, APBA3, KRTCAP3, STX5, KCNK5, CDKN2B, PPP2R2D, CHRNA10, CKS1BP3, OTUD7B, GFOD1, FHIT, YTHDF2, CDC42BPG, ZC3HC1, LRRC37A9P, DHX34, EIF3D, HIVEP3, FAM209B, RP11-188C12.2
